# dilated cardiomyopathy 2C

Organism: Rattus norvegicus
Source: Alliance of Genome Resources disease annotations
Evidence codes: IEA electronic annotation

A dilated cardiomyopathy that is characterized by dilated cardiomyopathy of variable severity, with age of onset ranging from 2 to 20 years and that has material basis in homozygous or compound heterozygous mutation in the PPCS gene on chromosome 1p34.

Associated genes (1):
- Ppcs (phosphopantothenoylcysteine synthetase): implicated via orthology, IEA based on PPCS (Hsa)

Identifier: DOID:0081159
Synonyms: CMD2C; PPCS-RELATED CONDITION
Parent terms: is a autosomal recessive disease; is a dilated cardiomyopathy
